microRNA set: interleukin-5 receptor complex (GO:0005895)
Species: Mus musculus
Database: miEAA, GO Annotations indirect mature

microRNAs (2):
mmu-miR-149-5p, mmu-miR-155-5p
